Organism: Mus musculus
Source: MSigDB 2026.2.Mm, Mammalian Phenotype Ontology

Members (12):
Spem2 Slc35g3 Frey1 Spaca4 Tmem81 Glipr1l1 Fer1l5 Tmem95 Acrbp Llcfc1 Spaca6 Cst8

Gene list: MP_ABNORMAL_SPERM_EGG_FUSION
any anomaly in the binding and fusion of a sperm with the plasma membrane of the oocyte during the process of fertilization
Exact source: MP:0031009
